congenital stationary night blindness 1H
Mus musculus, Alliance of Genome Resources disease annotations

A congenital stationary night blindness characterized by autosomal recessive inheritance that has material basis in homozygous or compound heterozygous mutation in the GNB3 gene on chromosome 12p13.

Identifier: DOID:0110866
Synonyms: congenital stationary night blindness type 1H; CSNB1H
Parent terms: is a congenital stationary night blindness; is a autosomal recessive disease
Evidence codes: IEA electronic annotation

Associated genes (1):
- Gnb3 (guanine nucleotide binding protein (G protein), beta 3): implicated via orthology, IEA based on GNB3 (Hsa)
